Organism: Homo sapiens
Source: DisGeNET, all sources
Class: Disease or Syndrome

Score 0.1 to 0.3 (13):
- SACS (sacsin molecular chaperone)
- VAMP1 (vesicle associated membrane protein 1)
- AFG3L2 (AFG3 like matrix AAA peptidase subunit 2)
- TBCE (tubulin folding cofactor E)
- CACNA1G (calcium voltage-gated channel subunit alpha1 G)
- TUBB3 (tubulin beta 3 class III)
- KIF1C (kinesin family member 1C)
- MMADHC (metabolism of cobalamin associated D)
- GLRX5 (glutaredoxin 5)
- MTPAP (mitochondrial poly(A) polymerase)
- DARS2 (aspartyl-tRNA synthetase 2, mitochondrial)
- PRDM8 (PR/SET domain 8)
- MARS2 (methionyl-tRNA synthetase 2, mitochondrial)

Score below 0.1, mostly text-mined (15):
- SPG7 (SPG7 matrix AAA peptidase subunit, paraplegin)
- POLR3A (RNA polymerase III subunit A)
- GBA2 (glucosylceramidase beta 2)
- APP (amyloid beta precursor protein)
- CAPN1 (calpain 1)
- FXN (frataxin)
- PLP1 (proteolipid protein 1)
- PTHLH (parathyroid hormone like hormone)
- TUBB2A (tubulin beta 2A class IIa)
- AAAS (aladin WD repeat nucleoporin)
- DDHD2 (DDHD domain containing 2)
- PRDX5 (peroxiredoxin 5)
- PDXP (pyridoxal phosphatase)
- NKX6-2 (NK6 homeobox 2)
- AAA1 (aortic aneurysm, familial abdominal 1)

Disease: Spastic Ataxia
UMLS: C1849156
